cellular heat acclimation
Macaca mulatta, Gene Ontology annotations

Any process that increases heat tolerance of a cell in response to high temperatures.

Identifier: GO:0070370
Synonyms: cellular thermotolerance
Parent terms: is a heat acclimation; is a cellular response to heat
Aspect: biological process
Evidence codes: IBA biological aspect of ancestor; IEA electronic annotation

Genes annotated directly (4):
- HSBP1L1 (heat shock factor binding protein 1 like 1): involved in, IBA
- RBBP7 (RB binding protein 7, chromatin remodeling factor): involved in, IEA
- HSBP1 (heat shock factor binding protein 1): involved in, IBA
- LOC720054 (heat shock 70 kDa protein 1A): involved in, IEA
